# metanephros (part 2 of 13)

Organism: Mus musculus
Source: Alliance of Genome Resources curated wild-type expression
Aspect: anatomical structure
Further genes annotated only to more specific terms: 915

Genes expressed here, continued:
- Atp1b1: (TS26, RNA in situ); (TS26, RT-PCR) PMID:20843830; 4 more
- Atp1b2: (TS22, RNA in situ) PMID:14681479
- Atp1b3: (TS28, northern) PMID:9003452
- Atp23: (TS26, RT-PCR) PMID:35682694; (TS26, western) PMID:35682694; 1 more
- Atp2a2: (TS28, knock-in reporter) PMID:24194600
- Atp2b1: (TS26, RNA in situ) PMID:10434059; (TS28, knock-in reporter) PMID:24194600; 1 more
- Atp2b3: (TS22, RNA in situ) PMID:14681479
- Atp5f1a: (TS22, RNA in situ) PMID:14681479
- Atp5f1c: (TS22, RNA in situ) PMID:14681479
- Atp5f1d: (TS22, RNA in situ) PMID:14681479
- Atp5mc1: (TS22, RNA in situ) PMID:14681479; (TS21, RNA in situ)
- Atp5mc2: (TS22, RNA in situ) PMID:14681479
- Atp5mc3: (TS22, RNA in situ) PMID:14681479
- Atp5me: (TS22, RNA in situ) PMID:14681479
- Atp5mf (ATP synthase membrane subunit f): (TS22, RNA in situ) PMID:14681479
- Atp5mg: (TS28, knock-in reporter) PMID:24194600; (TS22, RNA in situ) PMID:14681479
- Atp5mk: (TS28, knock-in reporter) PMID:24194600
- Atp5pb: (TS22, RNA in situ) PMID:14681479
- Atp5pd: (TS22, RNA in situ) PMID:14681479
- Atp5pf: (TS22, RNA in situ) PMID:14681479; (TS22, RNA in situ) PMID:12466854; 1 more
- Atp5po: (TS28, knock-in reporter) PMID:24194600; (TS22, RNA in situ) PMID:12466854; 2 more
- Atp6v0a1 (ATPase, H+ transporting, lysosomal V0 subunit A1): (TS28, RT-PCR) PMID:10702241; (TS28, RT-PCR) PMID:16177003; 6 more
- Atp6v0a2: (TS28, northern) PMID:10702241; (TS28, northern) PMID:10722719; 1 more
- Atp6v0a4: (TS21, RT-PCR) PMID:16177003; (TS28, northern) PMID:11498539; 16 more
- Atp6v0b: (TS28, northern) PMID:11441017
- Atp6v0c: (TS28, northern) PMID:11441017; (TS22, RNA in situ) PMID:14681479
- Atp6v0d1: (TS28, northern) PMID:12527205; (TS28, RT-PCR); 2 more
- Atp6v0d2: (TS28, RT-PCR) PMID:12963731; (TS28, western) PMID:27368196; 1 more
- Atp6v0e: (TS22, RNA in situ) PMID:14681479
- Atp6v1a: (TS28, western) PMID:16177003; (TS28, western) PMID:11498539; 13 more
- Atp6v1b1: (TS27, western) PMID:16177003; (TS28, RNA in situ); 14 more
- Atp6v1b2 (ATPase, H+ transporting, lysosomal V1 subunit B2): (TS21, RT-PCR) PMID:16177003; (TS25, RT-PCR) PMID:16177003; 12 more
- Atp6v1c1: (TS27, western) PMID:16177003; (TS22, western) PMID:16177003; 12 more
- Atp6v1c2: (TS28, northern) PMID:12527205; (TS28, western) PMID:27368196; 5 more
- Atp6v1d: (TS22, RNA in situ) PMID:14681479; (TS28, western) PMID:27368196
- Atp6v1e1: (TS21, RT-PCR) PMID:16177003; (TS21, western) PMID:16177003; 14 more
- Atp6v1f: (TS22, RNA in situ) PMID:14681479
- Atp6v1g1: (TS25, western) PMID:16177003; (TS28, RT-PCR) PMID:16177003; 15 more
- Atp6v1g3 (ATPase, H+ transporting, lysosomal V1 subunit G3): (TS28, western) PMID:16177003; (TS28, western) PMID:27368196; 10 more
- Atp6v1h: (TS22, RNA in situ) PMID:14681479
- Atp7a (ATPase, copper transporting, alpha polypeptide): (TS27, northern) PMID:8082762; (TS26, northern) PMID:8082762; 3 more
- Atp7b: (TS22, RNA in situ) PMID:14681479
- Atp8a1: (TS28, knock-in reporter); (TS28, RT-PCR); 1 more
- Atp9a: (TS28, RT-PCR) PMID:11161784
- Atr: (TS28, northern) PMID:8843195; (TS28, knock-in reporter) PMID:24194600
- Atrip: (TS28, knock-in reporter) PMID:24194600
- Atrn: (TS28, knock-in reporter) PMID:24194600
- Atrnl1 (attractin like 1): (TS28, northern) PMID:14531729
- Atrx: (TS22, RNA in situ) PMID:14681479
- Atxn1: (TS22, RNA in situ) PMID:8789437
- Atxn10: (TS24, western) PMID:21565611
- Atxn2: (TS28, RT-PCR) PMID:9668173; (TS28, northern) PMID:9668173
- Atxn3: (TS24, immunohistochemistry) PMID:15233999; (TS28, western) PMID:15233999
- Atxn7: (TS28, northern) PMID:12039035; (TS21, immunohistochemistry) PMID:12039035; 5 more
- AU021092 (expressed sequence AU021092): (TS28, knock-in reporter) PMID:24194600
- Aurka: (TS21, RNA in situ) PMID:9205101; (TS26, RT-PCR) PMID:40247090; 3 more
- Aurkb: (TS28, RT-PCR); (TS22, RNA in situ) PMID:14681479
- Aurkc: (TS28, northern)
- Auts2: (TS22, RNA in situ) PMID:14681479
- Aven: (TS28, RT-PCR) PMID:12971998
- Avp: (TS22, RNA in situ) PMID:17953485; (TS22, RNA in situ) PMID:14681479
- Avpi1: (TS28, knock-in reporter) PMID:24194600
- Avpr1a: (TS28, RT-PCR)
- Avpr1b: (TS28, RT-PCR)
- Avpr2: (TS27, RT-PCR) PMID:19367412; (TS25, RT-PCR) PMID:19367412; 6 more
- AW490107: (TS24, RNA in situ) PMID:15226823
- Axin1: (TS23, RNA in situ) PMID:21267068; (TS26, western) PMID:26582204; 2 more
- Axin2: (TS28, RT-PCR) PMID:23616926; (TS28, knock-in reporter) PMID:24194600; 6 more
- Axl: (TS28, northern) PMID:7784083; (TS28, RT-PCR); 1 more
- AY036118: (TS28, RT-PCR) PMID:11740862
- AY074887 (cDNA sequence AY074887): (TS28, RT-PCR) PMID:16963447; (TS28, western) PMID:16963447
- AY339874: (TS28, northern) PMID:15526289
- Aym1: (TS28, RT-PCR) PMID:15531368
- Azgp1: (TS28, RT-PCR); (TS28, RNA in situ)
- B130002B16Rik: (TS28, RT-PCR) PMID:23515577; (TS26, RT-PCR) PMID:23515577
- B230117O15Rik: (TS20, RNA in situ)
- B3galnt1 (UDP-GalNAc:betaGlcNAc beta 1,3-galactosaminyltransferase, polypeptide 1): (TS28, RT-PCR); (TS28, RT-PCR) PMID:17431699; 1 more
- B3galt2: (TS28, knock-in reporter); (TS28, RT-PCR)
- B3galt4: (TS28, RT-PCR) PMID:15112104
- B3galt5: (TS28, RT-PCR); (TS28, RT-PCR) PMID:12466854
- B3gat2: (TS22, RNA in situ) PMID:14681479
- B3gnt2 (UDP-GlcNAc:betaGal beta-1,3-N-acetylglucosaminyltransferase 2): (TS28, northern) PMID:11210191; (TS28, RT-PCR)
- B3gnt3 (UDP-GlcNAc:betaGal beta-1,3-N-acetylglucosaminyltransferase 3): (TS28, RT-PCR)
- B3gnt7: (TS22, RNA in situ) PMID:14681479; (TS28, knock-in reporter) PMID:24194600
- B4galnt1: (TS28, northern) PMID:7558008
- B4galnt4: (TS23, RNA in situ) PMID:28705898
- B4galt1: (TS28, northern) PMID:11145975
- B4galt3 (UDP-Gal:betaGlcNAc beta 1,4-galactosyltransferase, polypeptide 3): (TS28, northern) PMID:11145975
- B4galt5: (TS28, northern) PMID:11145975
- B4galt6: (TS28, RNA in situ); (TS26, RNA in situ); 1 more
- B4gat1: (TS28, knock-in reporter) PMID:24194600
- B830012L14Rik: (TS26, RT-PCR) PMID:21706278; (TS23, RNA in situ) PMID:21706278; 3 more
- Bacc1: (TS21, RNA in situ); (TS28, knock-in reporter) PMID:24194600
- Bace1: (TS28, RT-PCR) PMID:15987683; (TS28, RNA in situ) PMID:11032903; 1 more
- Bace2: (TS28, RT-PCR) PMID:12466854; (TS28, RT-PCR) PMID:15987683
- Bach1: (TS28, RT-PCR) PMID:12466854; (TS28, northern) PMID:8887638; 2 more
- Bach2: (TS23, RNA in situ)
- Bach2os: (TS23, RNA in situ)
- Bad: (TS28, RT-PCR)
- Bag1: (TS28, RT-PCR)
- Bag3: (TS28, knock-in reporter) PMID:24194600
- Baiap2: (TS25, RNA in situ) PMID:21406566; (TS28, knock-in reporter) PMID:24194600
- Bak1: (TS28, RT-PCR); (TS28, RNase protection) PMID:11278671
- Bambi: (TS28, knock-in reporter) PMID:24194600; (TS22, RNA in situ) PMID:14681479; 1 more
- Barx2: (TS25, RT-PCR) PMID:16971476
- Bax: (TS28, RT-PCR); (TS26, RT-PCR) PMID:26385183; 2 more
- Baz1b: (TS28, northern) PMID:9858827
- Baz2a: (TS23, RNA in situ)
- BB283400: (TS28, RT-PCR) PMID:28819115
- Bbox1: (TS28, knock-in reporter) PMID:24194600
- Bbs1: (TS26, RT-PCR) PMID:20843830
- Bbs10: (TS28, knock-in reporter) PMID:24194600
- Bbs4: (TS26, RT-PCR) PMID:20843830; (TS28, knock-in reporter) PMID:24194600
- Bcam: (TS28, northern) PMID:10630290
- Bcar1: (TS28, RT-PCR); (TS28, RT-PCR) PMID:16687575
- Bcas3 (BCAS3 microtubule associated cell migration factor): (TS28, immunohistochemistry) PMID:16099728; (TS28, RT-PCR) PMID:16099728
- Bcat1: (TS28, northern) PMID:1340466
- Bcat2 (branched chain aminotransferase 2, mitochondrial): (TS22, RNA in situ) PMID:14681479
- Bckdhb: (TS22, RNA in situ) PMID:14681479
- Bckdk (branched chain ketoacid dehydrogenase kinase): (TS28, RT-PCR) PMID:9611264; (TS28, western) PMID:9611264
- Bcl10: (TS28, northern) PMID:10187815
- Bcl11a: (TS28, RT-PCR) PMID:10757802; (TS28, RT-PCR) PMID:10744719
- Bcl11b: (TS28, RT-PCR) PMID:10744719
- Bcl2 (B cell leukemia/lymphoma 2): (TS20, RT-PCR) PMID:8760267; (TS22, western) PMID:17955375; 11 more
- Bcl2a1a: (TS26, RT-PCR) PMID:8952545; (TS23, RT-PCR) PMID:8952545; 3 more
- Bcl2a1d: (TS28, RT-PCR) PMID:31202927
- Bcl2l1: (TS28, nuclease S1) PMID:7607090; (TS25, RT-PCR) PMID:8952545; 12 more
- Bcl2l10: (TS23, RT-PCR) PMID:9829980; (TS28, northern) PMID:9878060
- Bcl2l11 (BCL2 like 11): (TS22, western) PMID:17955375; (TS25, western) PMID:17955375; 1 more
- Bcl2l12: (TS28, knock-in reporter) PMID:24194600
- Bcl2l14 (BCL2 like 14): (TS23, RNA in situ) PMID:21267068
- Bcl2l2: (TS28, RT-PCR)
- Bcl3: (TS28, knock-in reporter) PMID:24194600
- Bcl6: (TS28, RT-PCR); (TS23, RT-PCR) PMID:24003036; 2 more
- Bcl6b: (TS23, RNA in situ)
- Bcl7a: (TS23, RNA in situ) PMID:21267068
- Bcl7b: (TS28, knock-in reporter) PMID:24194600
- Bcl9: (TS23, RNA in situ) PMID:21267068
- Bclaf1: (TS28, knock-in reporter) PMID:24194600
- Bco1: (TS28, northern) PMID:11418584; (TS28, northern) PMID:11092891; 2 more
- Bcor (BCL6 interacting corepressor): (TS28, RT-PCR) PMID:17344103
- Bcr: (TS28, RT-PCR) PMID:14614146
- Bcs1l: (TS28, knock-in reporter) PMID:24194600
- Bdh1 (3-hydroxybutyrate dehydrogenase, type 1): (TS22, RNA in situ) PMID:14681479
- Bdh2: (TS28, RNA in situ); (TS23, RNA in situ)
- Bdkrb1: (TS27, RT-PCR) PMID:19581823; (TS28, RT-PCR); 3 more
- Bdkrb2: (TS26, RT-PCR) PMID:11015607; (TS24, RT-PCR) PMID:11015607; 1 more
- Bdp1: (TS22, RNA in situ) PMID:14681479
- BE135129: (TS28, RT-PCR) PMID:15112104
- Bend7: (TS28, knock-in reporter) PMID:24194600
- Betalinc1: (TS23, RT-PCR) PMID:26944677
- Bex1: (TS21, RT-PCR) PMID:25143383; (TS28, RT-PCR) PMID:25143383; 1 more
- Bex2: (TS21, RNA in situ) PMID:33100228; (TS21, knock-in reporter) PMID:25143383; 2 more
- Bex3: (TS28, RT-PCR) PMID:25143383; (TS21, RNA in situ) PMID:33100228; 1 more
- Bex4: (TS21, RT-PCR) PMID:25143383; (TS28, knock-in reporter) PMID:24194600; 2 more
- Bex6: (TS28, knock-in reporter) PMID:24194600
- Bglap3: (TS28, RT-PCR) PMID:8288580; (TS28, RT-PCR) PMID:31202927; 1 more
- Bgn: (TS28, northern) PMID:11152695; (TS28, northern) PMID:8595907; 1 more
- Bhlhe22: (TS22, RNA in situ) PMID:14681479
- Bhlhe40 (basic helix-loop-helix family, member e40): (TS28, knock-in reporter) PMID:24194600; (TS28, northern) PMID:17502421
- Bhlhe41: (TS28, RT-PCR) PMID:12657651; (TS28, western) PMID:30988352
- Bicc1: (TS27, RT-PCR) PMID:33737325; (TS27, RNA in situ) PMID:22641646; 11 more
- Bicd1: (TS28, knock-in reporter) PMID:24194600
- Bicdl1: (TS21, RNA in situ) PMID:20360680; (TS28, western) PMID:20360680; 1 more
- Bid: (TS23, RNA in situ) PMID:21267068; (TS28, northern) PMID:9721221; 5 more
- Bik: (TS28, northern) PMID:9525867
- Bin1 (bridging integrator 1): (TS28, northern) PMID:8782822
- Birc5: (TS22, RNA in situ) PMID:14681479; (TS23, RNA in situ) PMID:9990045
- Birc6: (TS28, northern) PMID:9628897
- Bkgd: (TS23, RNA in situ) PMID:28705898
- Blk: (TS21, RT-PCR) PMID:23616926
- Blm (Bloom syndrome, RecQ like helicase): (TS28, northern) PMID:9808625
- Blnk: (TS28, northern) PMID:9683264
- Bloc1s2: (TS28, knock-in reporter) PMID:24194600
- Bltp1: (TS28, knock-in reporter) PMID:24194600
- Bmal1: (TS28, RT-PCR) PMID:20352049; (TS28, RT-PCR) PMID:19020302; 3 more
- Bmi1 (Bmi1 proto-oncogene, polycomb ring finger): (TS28, western) PMID:9571155; (TS28, RT-PCR) PMID:19020777; 3 more
- Bmp10: (TS19, RT-PCR) PMID:15342483
- Bmp15: (TS19, RT-PCR) PMID:15342483
- Bmp2: (TS26, RNA in situ); (TS19, RT-PCR) PMID:22432025; 8 more
- Bmp2k: (TS19, RT-PCR) PMID:22432025; (TS22, RT-PCR) PMID:22432025; 2 more
- Bmp3: (TS19, RT-PCR) PMID:15342483; (TS23, RNA in situ) PMID:21267068; 1 more
- Bmp4: (TS20, RT-PCR) PMID:22114682; (TS19, RNA in situ) PMID:9056639; 12 more
- Bmp5: (TS19, RT-PCR) PMID:15342483; (TS28, northern) PMID:1460021
- Bmp6: (TS27, northern) PMID:2734307; (TS19, RT-PCR) PMID:15342483; 3 more
- Bmp7: (TS22, RT-PCR) PMID:17943079; (TS22, RT-PCR) PMID:24440154; 26 more
- Bmp8a: (TS28, northern) PMID:1460021; (TS19, RT-PCR) PMID:15342483; 1 more
- Bmp8b: (TS19, RT-PCR) PMID:15342483
- Bmpr1a: (TS22, RNA in situ) PMID:14681479; (TS28, northern) PMID:7750489; 1 more
- Bmpr1b: (TS19, RT-PCR) PMID:15342483
- Bmpr2: (TS24, RNA in situ) PMID:9303341; (TS19, RT-PCR) PMID:15342483
- Bmx: (TS27, RT-PCR) PMID:9373244; (TS28, RT-PCR) PMID:9373244; 1 more
- Bnc2: (TS28, northern) PMID:15081112
- Bnip3 (BCL2/adenovirus E1B interacting protein 3): (TS28, RT-PCR) PMID:31202927
- Bnip3l: (TS22, RNA in situ) PMID:14681479
- Bnip5: (TS28, knock-in reporter) PMID:24194600
- Boc: (TS28, knock-in reporter) PMID:24194600
- Bola1: (TS28, knock-in reporter) PMID:24194600
- Borcs5: (TS26, western) PMID:32553155
- Borcs6: (TS28, knock-in reporter) PMID:24194600
- Borcs8: (TS28, knock-in reporter) PMID:24194600
- Braf: (TS28, RT-PCR); (TS28, northern) PMID:1690378; 2 more
- Brca1: (TS22, RNA in situ) PMID:14681479; (TS23, RNA in situ) PMID:21267068; 1 more
- Brca2: (TS28, RT-PCR)
- Brd2: (TS28, northern) PMID:9811568; (TS28, northern) PMID:10636473; 1 more
- Brd4: (TS28, RT-PCR) PMID:33015071
- Brd7: (TS28, RT-PCR) PMID:32504627; (TS20, RT-PCR) PMID:32504627; 6 more
- Bri3bp: (TS23, RNA in situ) PMID:21267068
- Brk1: (TS28, RT-PCR) PMID:20861187; (TS28, northern) PMID:20861187; 1 more
- Brme1: (TS21, RNA in situ)
- Brms1: (TS28, knock-in reporter) PMID:24194600
- Brpf1: (TS28, knock-in reporter) PMID:24646517
- Brpf3: (TS28, knock-in reporter) PMID:26677226; (TS26, knock-in reporter) PMID:26677226; 2 more
- Brsk1 (BR serine/threonine kinase 1): (TS28, northern) PMID:19648910
- Brwd1: (TS22, RNA in situ) PMID:14681479; (TS22, RNA in situ) PMID:12466854; 3 more
- Bsnd: (TS26, RNA in situ); (TS28, RNA in situ)
- Bspry: (TS23, RNA in situ) PMID:21267068
- Btbd1: (TS28, knock-in reporter) PMID:24194600
- Btbd18: (TS28, RT-PCR) PMID:28292424
- Btbd3: (TS28, knock-in reporter) PMID:24194600
- Btbd8: (TS28, RT-PCR) PMID:29262337
- Btbd9 (BTB domain containing 9): (TS28, knock-in reporter) PMID:24194600
- Btd: (TS22, RNA in situ) PMID:14681479
- Btf3 (basic transcription factor 3): (TS23, RNA in situ) PMID:21267068; (TS22, RNA in situ) PMID:14681479
- Btf3l4: (TS22, RNA in situ) PMID:14681479
- Btg2: (TS28, northern) PMID:15542835; (TS28, northern); 2 more
- Btg3: (TS28, RT-PCR) PMID:12466854; (TS22, RNA in situ) PMID:12466854; 1 more
- Btrc: (TS28, knock-in reporter) PMID:24194600
- Bub1: (TS23, RNA in situ) PMID:28705898; (TS23, RNA in situ) PMID:21267068; 1 more
- Bub1b: (TS22, RNA in situ) PMID:14681479
- Bzw2: (TS28, knock-in reporter) PMID:24194600
- C030029H13Rik: (TS28, RT-PCR) PMID:16901643
- C030037D09Rik: (TS24, RT-PCR) PMID:29716997; (TS27, RT-PCR) PMID:29716997; 1 more
- C130073F10Rik: (TS23, RNA in situ) PMID:21267068; (TS26, RNA in situ); 1 more
- C1qa: (TS28, knock-in reporter) PMID:24194600
- C1qb: (TS28, knock-in reporter) PMID:24194600
- C1qbp: (TS28, RNA in situ); (TS23, RNA in situ); 1 more
- C1ql1: (TS28, RT-PCR) PMID:20525073
- C1ql2: (TS28, RT-PCR) PMID:20525073
- C1ql3: (TS28, RT-PCR) PMID:20525073; (TS28, RT-PCR) PMID:21378161
- C1ql4: (TS28, RT-PCR) PMID:20525073
- C1qtnf2 (C1q and tumor necrosis factor related protein 2): (TS28, knock-in reporter) PMID:24194600; (TS20, RNA in situ)
- C1qtnf3: (TS28, northern) PMID:11071891; (TS28, knock-in reporter) PMID:24194600; 2 more
- C1qtnf5: (TS28, RT-PCR) PMID:17122142; (TS28, knock-in reporter) PMID:24194600
- C1qtnf7: (TS28, knock-in reporter) PMID:24194600
- C1qtnf9: (TS28, RT-PCR) PMID:18787108
- C1ra: (TS28, knock-in reporter) PMID:24194600
- C2: (TS23, RNA in situ)
- C2cd2: (TS22, RNA in situ) PMID:12466854; (TS28, RT-PCR) PMID:12466854
- C3: (TS28, knock-in reporter) PMID:24194600
- C9: (TS28, knock-in reporter) PMID:24194600
- C920021L13Rik: (TS27, RT-PCR) PMID:29716997; (TS24, RT-PCR) PMID:29716997; 1 more
- C9orf72: (TS28, knock-in reporter) PMID:24194600
- Ca10 (carbonic anhydrase 10): (TS28, RT-PCR) PMID:23233153
- Ca11: (TS28, RT-PCR) PMID:23233153
- Ca12: (TS28, RT-PCR) PMID:31202927; (TS28, RT-PCR) PMID:14983512; 6 more
- Ca14: (TS22, RNA in situ) PMID:14681479; (TS28, RT-PCR) PMID:23233153
- Ca15: (TS28, RT-PCR) PMID:23233153; (TS28, RNA in situ); 2 more
- Ca2: (TS28, RNA in situ); (TS26, RNA in situ); 2 more
- Ca3: (TS22, RNA in situ) PMID:14681479; (TS28, RT-PCR) PMID:31202927
- Ca4: (TS22, RNA in situ) PMID:14681479; (TS26, RNA in situ); 2 more
- Ca5a: (TS28, RT-PCR) PMID:23233153
- Ca5b: (TS28, RT-PCR) PMID:23233153
- Ca7: (TS28, RT-PCR) PMID:23233153; (TS28, knock-in reporter) PMID:24194600
- Ca8: (TS22, RNA in situ) PMID:14681479; (TS28, northern) PMID:12531530; 2 more
- Ca9 (carbonic anhydrase 9): (TS20, immunohistochemistry) PMID:16719910; (TS21, immunohistochemistry) PMID:16719910; 4 more
- Cab39l: (TS28, knock-in reporter) PMID:24194600
- Cabcoco1: (TS28, knock-in reporter) PMID:24194600
- Cables1: (TS28, northern) PMID:10896159
- Cabp1: (TS28, knock-in reporter) PMID:24194600
- Cachd1: (TS23, RNA in situ) PMID:28705898
- Cacna1c (calcium channel, voltage-dependent, L type, alpha 1C subunit): (TS28, RT-PCR); (TS28, knock-in reporter)
- Cacna1d: (TS24, RNA in situ) PMID:19959638; (TS26, RNA in situ) PMID:19959638; 2 more
- Cacna1h: (TS23, RNA in situ) PMID:12060068
- Cacna1s: (TS28, knock-in reporter) PMID:24194600
- Cacna2d3: (TS28, knock-in reporter) PMID:24194600
- Cacnb1: (TS28, RT-PCR) PMID:36627242
- Cacnb2: (TS28, knock-in reporter) PMID:24194600
- Cacnb3: (TS28, RT-PCR)
- Cacnb4: (TS23, RNA in situ)
- Cacng4: (TS28, RT-PCR)
- Cacybp: (TS28, knock-in reporter) PMID:24194600
- Cad: (TS22, RNA in situ) PMID:14681479
- Cadm1: (TS26, RNA in situ); (TS28, RT-PCR) PMID:31202927; 1 more
- Cadps2: (TS28, RT-PCR) PMID:17428348
- Calb1: (TS23, RNA in situ) PMID:21267068; (TS23, RNA in situ) PMID:24026051; 12 more
- Calca: (TS25, RT-PCR) PMID:19062206; (TS27, RT-PCR) PMID:19062206; 2 more
- Calcb: (TS22, RNA in situ) PMID:14681479; (TS28, RT-PCR) PMID:19062206
- Calcr: (TS28, RT-PCR) PMID:9886862
- Calhm2: (TS28, knock-in reporter) PMID:24194600
- Calm1: (TS26, RT-PCR) PMID:20843830; (TS22, RNA in situ) PMID:14681479
- Calm2: (TS26, RNA in situ); (TS28, RNA in situ); 1 more
- Calm3: (TS22, RNA in situ) PMID:14681479
- Calr: (TS28, western) PMID:20015956; (TS26, western) PMID:20015956; 1 more
- Calu: (TS28, western) PMID:22178608; (TS28, northern) PMID:9218460; 2 more
- Camk1: (TS28, knock-in reporter) PMID:24194600
- Camk1g: (TS28, northern) PMID:12637513
- Camk2a: (TS28, RT-PCR)
- Camk2b (calcium/calmodulin-dependent protein kinase II, beta): (TS28, RT-PCR)
- Camk2g: (TS24, RT-PCR) PMID:40602408
- Camk2n1: (TS28, RT-PCR) PMID:20693275
- Camk2n1os: (TS28, RT-PCR) PMID:20693275
- Camk4: (TS28, RT-PCR)
- Camta2 (calmodulin binding transcription activator 2): (TS28, knock-in reporter) PMID:24194600
- Cant1: (TS22, RNA in situ) PMID:14681479
- Canx: (TS27, RT-PCR) PMID:18528784; (TS23, RT-PCR) PMID:18528784; 3 more
- Cap2: (TS23, RNA in situ)
- Capg: (TS23, RNA in situ)
- Capn5: (TS28, RT-PCR)
- Capn6 (calpain 6): (TS19, RNA in situ) PMID:10559499; (TS23, RNA in situ) PMID:28705898; 1 more
- Capn7: (TS28, knock-in reporter); (TS28, RT-PCR)
- Card10: (TS23, RNA in situ) PMID:21267068
- Carf: (TS28, knock-in reporter) PMID:24194600
- Carhsp1: (TS20, RNA in situ)
- Carm1: (TS28, northern) PMID:10381882
- Carnmt1: (TS28, RT-PCR) PMID:37612136
- Cars1: (TS22, RNA in situ) PMID:14681479
- Cars2 (cysteinyl-tRNA synthetase 2, mitochondrial): (TS28, RT-PCR) PMID:16565260; (TS26, RT-PCR) PMID:16565260
- Casc3: (TS28, knock-in reporter) PMID:24194600
- Casd1: (TS28, RT-PCR) PMID:12840045
- Cask: (TS22, RNA in situ) PMID:14681479
- Caskin2: (TS28, knock-in reporter) PMID:24194600
- Casp1: (TS27, RT-PCR) PMID:10222134; (TS20, RT-PCR) PMID:10222134; 1 more
- Casp12: (TS23, RNA in situ); (TS28, RNA in situ); 2 more
- Casp2: (TS20, RT-PCR) PMID:10222134; (TS28, RT-PCR); 3 more
- Casp3: (TS22, immunohistochemistry) PMID:20843830; (TS28, immunohistochemistry) PMID:31827281; 7 more
- Casp4: (TS23, RT-PCR) PMID:10222134; (TS28, knock-in reporter) PMID:24194600; 4 more
- Casp6: (TS23, RNA in situ) PMID:21267068
- Casp8: (TS28, northern) PMID:9654089; (TS28, northern) PMID:9837723
- Casp9: (TS25, RT-PCR) PMID:9708735; (TS28, northern) PMID:9708736; 1 more
- Casr: (TS28, RNA in situ); (TS26, RNA in situ)
- Cast: (TS28, knock-in reporter) PMID:24194600
- Castor1: (TS28, knock-in reporter) PMID:24194600
- Casz1: (TS28, knock-in reporter) PMID:24194600
- Cat (catalase): (TS26, RT-PCR) PMID:32152094; (TS22, RNA in situ) PMID:14681479; 1 more
- Catsperz (cation channel sperm associated auxiliary subunit zeta): (TS28, knock-in reporter) PMID:24194600
- Cav1: (TS23, RT-PCR) PMID:17340620; (TS28, RT-PCR) PMID:17340620; 1 more
- Cavin3: (TS28, knock-in reporter) PMID:24194600
- Cbfa2t2: (TS22, RNA in situ) PMID:14681479
- Cbfa2t3: (TS28, northern) PMID:10022820
- Cbfb: (TS22, RNA in situ) PMID:14681479; (TS28, northern) PMID:7862157
- Cblc: (TS23, RNA in situ) PMID:21267068; (TS28, northern) PMID:11162497
- Cbln3: (TS28, knock-in reporter) PMID:24194600
- Cbln4: (TS20, RNA in situ); (TS28, RT-PCR) PMID:12617826; 1 more
- Cbr1: (TS28, RT-PCR) PMID:12466854; (TS22, RNA in situ) PMID:12466854; 1 more
- Cbr3: (TS22, RNA in situ) PMID:12466854; (TS28, RT-PCR) PMID:12466854
- Cbs: (TS28, RT-PCR) PMID:12466854
- Cbx1: (TS22, RNA in situ) PMID:14681479; (TS28, northern); 2 more
- Cbx2: (TS28, RT-PCR) PMID:9043087; (TS28, western) PMID:9571155; 1 more
- Cbx3: (TS28, northern)
- Cbx5: (TS26, knock-in reporter) PMID:22670227; (TS22, RNA in situ) PMID:14681479; 1 more
- Ccdc120: (TS28, knock-in reporter) PMID:24194600
- Ccdc126: (TS24, RNA in situ) PMID:15226823
- Ccdc141: (TS28, knock-in reporter) PMID:24194600
- Ccdc182: (TS21, RNA in situ); (TS20, RNA in situ)
- Ccdc184: (TS23, RNA in situ)
- Ccdc186: (TS27, western) PMID:27293546
- Ccdc198: (TS26, RNA in situ)
- Ccdc28a (coiled-coil domain containing 28A): (TS28, knock-in reporter) PMID:24194600
- Ccdc50: (TS28, knock-in reporter) PMID:24194600; (TS28, RT-PCR) PMID:33277610; 1 more
- Ccdc66: (TS23, RNA in situ) PMID:21267068
- Ccdc80 (coiled-coil domain containing 80): (TS25, northern) PMID:15325258; (TS27, northern) PMID:15325258
- Ccdc86: (TS23, RNA in situ)
- Ccdc88a: (TS28, western) PMID:15882442
- Ccdc88c: (TS28, knock-in reporter) PMID:24194600
- Ccdc89: (TS28, RNase protection) PMID:14648848
- Ccdc91: (TS20, RNA in situ)
- Ccdc92: (TS28, knock-in reporter) PMID:24194600
- Cck: (TS28, knock-in reporter) PMID:24194600; (TS28, RNase protection) PMID:2011497; 1 more
- Cckar: (TS22, RT-PCR) PMID:10860839; (TS23, RT-PCR) PMID:10860839
- Cckbr: (TS23, RT-PCR) PMID:10860839; (TS22, RT-PCR) PMID:10860839; 1 more
- Ccl26: (TS28, knock-in reporter) PMID:24194600
- Ccl27a: (TS28, northern) PMID:10559234
- Ccl5: (TS28, northern) PMID:11801530
- Ccl9 (C-C motif chemokine ligand 9): (TS28, RT-PCR)
- Ccm2: (TS22, RNA in situ) PMID:16455310; (TS28, RT-PCR) PMID:17214902
- Ccm2l (cerebral cavernous malformation 2-like): (TS28, northern) PMID:22898778
- Ccn1: (TS22, RNA in situ) PMID:14681479
- Ccn2: (TS23, RNA in situ) PMID:21267068; (TS22, RNA in situ) PMID:12712324; 6 more
- Ccn4: (TS23, RNA in situ) PMID:21267068
- Ccn5: (TS20, immunohistochemistry) PMID:18481203
- Ccnb1: (TS28, RT-PCR)
- Ccnb1ip1: (TS28, RT-PCR) PMID:17784788
- Ccnd1: (TS28, northern) PMID:9052931; (TS28, RNA in situ); 10 more
- Ccnd2 (cyclin D2): (TS26, western) PMID:12502747; (TS26, RNA in situ); 3 more
- Ccnd3: (TS26, western) PMID:12502747; (TS27, northern) PMID:9052931; 1 more
- Ccndbp1: (TS24, RNA in situ) PMID:17256742; (TS28, RT-PCR); 1 more
- Ccne2: (TS21, RNA in situ)
- Ccng1 (cyclin G1): (TS28, RT-PCR); (TS28, northern) PMID:8626390
- Ccnl2: (TS22, RNA in situ) PMID:14681479
- Ccnt1: (TS23, western) PMID:17459355; (TS27, western) PMID:17459355; 3 more
- Ccnt2: (TS28, western) PMID:19364821; (TS28, knock-in reporter) PMID:24194600
- Ccny: (TS28, RT-PCR) PMID:27203244
- Ccnyl1: (TS28, RT-PCR) PMID:27203244
- Ccp110: (TS26, RT-PCR) PMID:40247090
- Ccr1l1: (TS28, RT-PCR)
- Ccr2: (TS28, RT-PCR)
- Ccr5: (TS28, RT-PCR)
- Ccr9: (TS28, northern) PMID:10229797
- Ccrl2: (TS28, RT-PCR)
- Ccser1 (coiled-coil serine rich 1): (TS23, RNA in situ) PMID:21267068
- Cct4: (TS28, knock-in reporter) PMID:24194600
- Cct6b: (TS28, RT-PCR) PMID:12383505
- Cct8: (TS22, RNA in situ) PMID:12466854; (TS28, RT-PCR) PMID:12466854
- Ccz1: (TS23, RNA in situ) PMID:21267068
- Cd163: (TS28, knock-in reporter) PMID:24194600
- Cd164: (TS28, northern) PMID:10491205; (TS21, RNA in situ) PMID:10491205
- Cd2: (TS28, RT-PCR)
- Cd200: (TS23, RNA in situ)
- Cd247: (TS28, RT-PCR)
- Cd248: (TS27, immunohistochemistry) PMID:16965941; (TS28, knock-in reporter) PMID:21402174; 2 more
- Cd24a: (TS23, RNA in situ); (TS19, RNA in situ); 5 more
- Cd276: (TS28, RT-PCR) PMID:12906861
- Cd2ap: (TS28, immunohistochemistry) PMID:25993318; (TS28, RNA in situ); 8 more
- Cd2bp2: (TS28, western) PMID:26082520; (TS28, RT-PCR) PMID:26082520
- Cd320: (TS28, RT-PCR) PMID:15112104; (TS28, RT-PCR) PMID:23430977
- Cd33: (TS28, knock-in reporter) PMID:24194600
- Cd34: (TS28, northern) PMID:7538181; (TS26, northern) PMID:7538181; 2 more
- Cd38: (TS22, RNA in situ) PMID:14681479; (TS28, RT-PCR)
- Cd4: (TS28, RT-PCR)
- Cd44: (TS28, RT-PCR)
- Cd47: (TS28, RT-PCR)
- Cd48: (TS28, RT-PCR) PMID:31202927
- Cd53: (TS28, RT-PCR)
- Cd55b: (TS26, RNA in situ); (TS23, RNA in situ) PMID:21267068
- Cd59a: (TS28, RT-PCR) PMID:11471050; (TS28, northern) PMID:11471050
- Cd59b: (TS28, northern) PMID:11471050; (TS28, RT-PCR) PMID:11471050
- Cd79b: (TS28, RT-PCR)
- Cd81: (TS22, RNA in situ) PMID:14681479
- Cd83: (TS28, knock-in reporter) PMID:24194600; (TS28, RNA in situ); 1 more
- Cd8a: (TS28, RT-PCR)
- Cd8b1: (TS28, RT-PCR)
- Cd99: (TS28, northern) PMID:15978751
- Cd99l2: (TS28, RT-PCR) PMID:12706889; (TS21, RNA in situ); 3 more
- Cdan1 (codanin 1): (TS28, knock-in reporter) PMID:24194600
- Cdc14a: (TS22, RNA in situ) PMID:14681479; (TS28, knock-in reporter) PMID:24194600; 1 more
- Cdc25a: (TS25, RNA in situ) PMID:7635051; (TS28, northern) PMID:7635051; 3 more
- Cdc25c: (TS28, RT-PCR) PMID:36675024
- Cdc34: (TS28, knock-in reporter) PMID:24194600
- Cdc42: (TS28, knock-in reporter) PMID:24194600; (TS23, RNA in situ) PMID:21267068; 1 more
- Cdc45: (TS28, RT-PCR) PMID:14614146; (TS22, RNA in situ) PMID:10051334; 1 more
- Cdc50b: (TS28, knock-in reporter) PMID:24194600
- Cdc7: (TS28, northern) PMID:9722556
- Cdc73: (TS28, immunohistochemistry) PMID:18212049; (TS28, western) PMID:18212049; 1 more
- Cdca2: (TS23, RNA in situ) PMID:21267068; (TS24, RNA in situ) PMID:15226823
- Cdca5: (TS22, RNA in situ) PMID:14681479; (TS28, knock-in reporter) PMID:24194600
- Cdca7: (TS22, RNA in situ) PMID:14681479; (TS23, RNA in situ) PMID:28705898
- Cdca7l: (TS23, RNA in situ) PMID:28705898
- Cdca8: (TS22, RNA in situ) PMID:18337066
- Cdh1: (TS24, RNA in situ) PMID:15673570; (TS20, immunohistochemistry) PMID:1311084; 21 more
- Cdh10: (TS22, RNA in situ) PMID:14681479
- Cdh11: (TS21, RNA in situ); (TS28, northern) PMID:9675053; 10 more
- Cdh13: (TS22, RNA in situ) PMID:17953485; (TS22, RNA in situ) PMID:14681479
- Cdh2: (TS22, RNA in situ) PMID:14681479
- Cdh20: (TS22, RNA in situ) PMID:14681479; (TS28, RNase protection) PMID:10433813
- Cdh23 (cadherin related 23 (otocadherin)): (TS28, RT-PCR) PMID:11138008
- Cdh3: (TS22, RNA in situ) PMID:14681479
- Cdh4: (TS22, RNA in situ) PMID:14681479; (TS27, RNA in situ); 7 more
- Cdh5 (cadherin 5): (TS22, RNA in situ) PMID:14681479; (TS28, northern) PMID:8555485
- Cdh6: (TS26, RNA in situ); (TS22, RNA in situ) PMID:14681479; 1 more
- Cdh8: (TS22, RNA in situ) PMID:17953485; (TS22, RNA in situ) PMID:14681479
- Cdhr5: (TS22, RT-PCR) PMID:12589428; (TS28, RT-PCR) PMID:12589428
- Cdin1: (TS23, RNA in situ) PMID:21267068
- Cdk1: (TS22, RNA in situ) PMID:9547506; (TS22, RNA in situ) PMID:14681479
- Cdk11b: (TS28, northern) PMID:2069872; (TS22, RNA in situ) PMID:14681479
- Cdk13: (TS22, western) PMID:31440507
- Cdk14: (TS22, RNA in situ) PMID:14681479; (TS28, northern) PMID:9547506; 1 more
- Cdk16: (TS28, northern) PMID:1437147
- Cdk18: (TS28, northern) PMID:1437147
- Cdk4 (cyclin dependent kinase 4): (TS22, RNA in situ) PMID:14681479; (TS28, RNA in situ); 3 more
- Cdk5: (TS22, western) PMID:22768111; (TS22, RNA in situ) PMID:14681479; 1 more
- Cdk5r1: (TS22, RNA in situ) PMID:14681479
- Cdk5rap1: (TS23, RNA in situ) PMID:21267068
- Cdk5rap3: (TS28, western) PMID:30635284; (TS28, RT-PCR) PMID:30635284
- Cdk6 (cyclin dependent kinase 6): (TS28, knock-in reporter) PMID:24194600
- Cdk9: (TS25, western) PMID:17459355; (TS28, knock-in reporter) PMID:24194600; 6 more
- Cdkl2: (TS28, knock-in reporter) PMID:24194600
- Cdkl3: (TS28, RT-PCR) PMID:18412109
- Cdkl5: (TS28, northern) PMID:9721213; (TS28, RT-PCR) PMID:27315173
- Cdkn1a: (TS21, RNA in situ); (TS28, knock-in reporter) PMID:24194600; 12 more
- Cdkn1b: (TS25, immunohistochemistry) PMID:11218061; (TS21, immunohistochemistry) PMID:11218061; 5 more
- Cdkn1c: (TS24, immunohistochemistry) PMID:11218061; (TS26, RNA in situ); 12 more
- Cdkn2a: (TS24, RT-PCR) PMID:35159350; (TS28, RT-PCR) PMID:35159350; 9 more
- Cdkn2b: (TS28, northern) PMID:9244355; (TS28, northern) PMID:10498883; 2 more
- Cdkn2c: (TS28, northern) PMID:10498883; (TS28, northern) PMID:9244355; 1 more
- Cdkn2d: (TS26, RT-PCR) PMID:35159350; (TS20, RT-PCR) PMID:35159350; 7 more
- Cdnf (cerebral dopamine neurotrophic factor): (TS28, western) PMID:17611540
- Cdo1: (TS22, RNA in situ) PMID:14681479
- Cdon: (TS23, RNA in situ) PMID:10974670
- Cdr1os: (TS28, RT-PCR) PMID:29887379
- Cds1: (TS22, RNA in situ) PMID:14681479; (TS28, northern) PMID:16023307
- Cds2: (TS28, northern) PMID:16023307
- Cdx2: (TS28, RT-PCR)
- Ceacam1: (TS28, RT-PCR) PMID:11284729
- Ceacam16: (TS28, knock-in reporter) PMID:24194600
- Ceacam2: (TS28, RT-PCR) PMID:11284729
- Cebpd: (TS28, northern) PMID:12175512
- Cebpz: (TS28, RT-PCR) PMID:8604343; (TS28, RT-PCR)
- Celf1: (TS28, western) PMID:11158314; (TS22, RT-PCR) PMID:27512039
- Celf2: (TS22, RT-PCR) PMID:27512039; (TS28, western) PMID:11158314
- Celf4: (TS28, western) PMID:11158314; (TS28, northern) PMID:12438720
- Celsr2: (TS28, knock-in reporter); (TS28, RT-PCR)
- Cemip2: (TS28, northern) PMID:10767548
- Cenph: (TS28, RT-PCR) PMID:10488063
- Cenpo: (TS28, knock-in reporter) PMID:24194600
- Cenpt: (TS28, RT-PCR) PMID:15537664
- Cenpu: (TS28, northern) PMID:15116101; (TS23, RNA in situ) PMID:23724000; 3 more
- Cep126: (TS28, knock-in reporter) PMID:24194600
- Cep164: (TS27, knock-in reporter) PMID:31990917; (TS28, knock-in reporter) PMID:24194600
- Cep170b (centrosomal protein 170B): (TS23, RNA in situ) PMID:21267068
- Cep20: (TS28, RT-PCR) PMID:33686659; (TS28, western) PMID:33686659

Identifier: EMAPA:17373
Parent terms: is a organ; part of urinary system
Child terms with annotated genes: metanephric mesenchyme (1186); primitive collecting duct (1344); renal pelvis (372); renal cortex (2616); nephrogenic interstitium (152); early nephron (1143); renal calyx (293); renal capsule (71); renal medulla (803); cap mesenchyme (1049); pretubular aggregate (84); renal vesicle (193); comma-shaped body (168); ureteric trunk (1131); nephrogenic zone (1502); s-shaped body (370); capillary loop renal corpuscle (172); renal tubule (779); developing vasculature of metanephros (23); collecting duct (1425); stage IV immature nephron (847); mature nephron (862); renal interstitium (1299); renal capillary (44); renal small blood vessel (97); metanephros epithelium (205); metanephros glomerular epithelium (2); nephron (1231); renal corpuscle (32); metanephros parietal epithelium (45); metanephros visceral epithelium (140); mesenchyme of metanephros (269); renal lymphatic (6)
